# progesterone 21-hydroxylase activity

Organism: Macaca mulatta
Source: Gene Ontology annotations
Aspect: molecular function
Evidence codes: IEA electronic annotation

Catalysis of the reaction: O2 + progesterone + reduced [NADPH--hemoprotein reductase] = 21-hydroxyprogesterone + H+ + H2O + oxidized [NADPH--hemoprotein reductase].

Genes annotated directly (1):
- CYP21A2 (cytochrome P450 family 21 subfamily A member 2): enables, IEA

Identifier: GO:0106309
Parent terms: is a steroid 21-monooxygenase activity
